Compound: IXABEPILONE
Species: Homo sapiens
Database: Probes & Drugs

Targets (16):
- BCL2 (BCL2 apoptosis regulator): biochemical pActivity 6.47
- TUBA1A (tubulin alpha 1a): inhibitor; drug target
- TUBA1B (tubulin alpha 1b): inhibitor; drug target
- TUBA1C (tubulin alpha 1c): inhibitor; drug target
- TUBA3C (tubulin alpha 3c): inhibitor; drug target
- TUBA3E (tubulin alpha 3e): inhibitor; drug target
- TUBA4A (tubulin alpha 4a): inhibitor; drug target
- TUBB (tubulin beta class I): inhibitor; drug target
- TUBB1 (tubulin beta 1 class VI): inhibitor; drug target
- TUBB2A (tubulin beta 2A class IIa): inhibitor; drug target
- TUBB2B (tubulin beta 2B class IIb): inhibitor; drug target
- TUBB3 (tubulin beta 3 class III): inhibitor; drug target
- TUBB4A (tubulin beta 4A class IVa): inhibitor; drug target
- TUBB4B (tubulin beta 4B class IVb): inhibitor; drug target
- TUBB6 (tubulin beta 6 class V): inhibitor; drug target
- TUBB8 (tubulin beta 8 class VIII): inhibitor; drug target
